familial hypobetalipoproteinemia 2
Homo sapiens, GenCC gene-disease validity submissions

Identifier: MONDO:0011505

Genes (1):
- ANGPTL3 (angiopoietin like 3): moderate (autosomal recessive, Ambry Genetics); definitive (autosomal recessive, ClinGen) PMID:11788823 PMID:12097324; strong (autosomal recessive, Labcorp Genetics (formerly Invitae)) PMID:22062970 PMID:22247256; strong (autosomal recessive, PanelApp Australia) PMID:20942659 PMID:22062970; 1 more
